Organism: Homo sapiens
Source: miEAA, NPInter precursor

microRNAs (2):
- hsa-mir-98
- hsa-mir-196a-2

microRNA set: ZNF117
